CDK9 (cyclin dependent kinase 9) (part 4 of 4)
Homo sapiens, TFLink, small- and large-scale evidence

Targets, continued:
OAF LCNL1 ZFY CRYBB1 MRPL18 CAMK1D TRDMT1 KRT86 FAIM TRPC1 CNR1 SIKE1 PYGM POP5 TCOF1 INSM2 PIP4K2C CCDC144A CHERP FBXW8 SDK2 CENPL REXO4 FAM237B EVI5
SPECC1 GPRASP1 ACP7 TRIM5 LMO7DN FAM162B CCAR2 LARP7 PRICKLE2 GMPS FSAF1 ZNF143 INPP5A IDUA NDRG2 ABHD10 ZNF546 KCNIP3 ZNF337 PTPRR TXNDC17 DPYS PIN1 MKNK1 ATG4C
HNRNPF COQ4 MYL10 SLC12A8 CASZ1 SNAPC3 PRPF4 FPGS AMDHD2 CBLN4 FAM187A ASPHD2 MBD2 VAV2 TIMM22 SEC24C CNR2 FPGT HMGXB3 FMO5 FCHO1 RGS17 ARMCX6 PKNOX1 KIAA0232
CD247 ZDHHC6 AGBL2 ZNF697 CNDP1 NRAP CDCA5 MOK MTMR3 IL4I1 PRSS42P KIAA0513 RELA YTHDC2 AGTPBP1 CYP46A1 FGFRL1 FBP2 PNOC TNFRSF11A ENTR1 STK35 LPAR2 ELMOD2 PPP1R37
KCNIP4 PIGZ ELFN2 MORN2 RNF20 TSPAN33 ABHD15 UMPS POLI KCNJ2 SH3BP5 NTNG2 LDLRAP1 YJU2B PPDPF FMN1 DISC1 PCDHGB4 PGP MELTF RFX4 CCDC107 TTBK2 PRSS8 ANLN
SEC61A2 PMVK TRGJ1 BDNF ADPRM NAPRT MAGEB18 RASA3 SYT16 ATP6V1G2 FRA10AC1 PSMA1 SORCS2 GRTP1 FLRT3 HMGA2 SPTLC2 PDK1 IL7 ARL5C MICALL2 AIRIM STK32C PIP5KL1 APOLD1
FHIP1A SLC35G5 TCAF2C RNF130 SHPK FGD6 EMILIN1 UTP11 GFI1 FEN1 LSS COL19A1 STT3A CLBA1 URGCP-MRPS24 SDK1 DNASE2 EIF3D CRLF3 COL4A2 AEBP1 MED25 KRTAP22-1 TIGD5 SLC18A1
MAP7D1 CGRRF1 NOP58 RAC2 ZFP62 TARM1 CALHM1 ZCRB1 P2RX7 OLFM1 DAP3 PKDREJ SLC39A13 ISCU CDC23 ADAM2 CSTF2 POTEG CCDC97 OPA3 CNPY2 FAM193B MEN1 RMND5A OMP
SF3B3 REEP4 YIPF1 MRPS6 C9orf78 GTPBP3 C21orf91 THAP5 UXS1 SEMA6A JAG1 BIK CEP55 PIN4 SPPL3 HOXD12 INSIG2 SLC14A2 ZNF589 WDR91 PRPF38A TRIM67 REPS1 TOE1 STRAP
PRSS23 SLC26A2 UBFD1 UQCR10 HORMAD1 ALG6 COMMD3 HAX1 WDR46 FBXW9 LAT2 DMXL2 OR52N4 GEMIN2 KLC2 CARD8 SMIM24 SLFNL1 PEAR1 TWIST2 FAF2 MTA1 UBE2R2 RBM42 CNKSR2
SRP68 BTBD10 DAAM1 PFDN4 POLR1G NDUFAF5 RDX SS18L2 MB KPNA5 LURAP1 WDR17 OC90 COL8A1 EDEM2 FOXC2 TSC1 TSC22D4 ADRA2A ATAD3C KLHL8 MT1A PRKDC DIMT1 UBA5
ARHGDIB PICK1 DQX1 POFUT1 MRFAP1 CREM BCAS1 DCBLD2 BTF3L4 VAMP8 MROH6 ACTB IDS SGIP1 TDP2 ASPG KCNT2 OCEL1 RETN BORCS5 ARHGAP45 ATP6AP1 MYDGF LOXL1 AR
CYP11A1 SMIM20 IFT81 EEA1 CLUH TOMM34 RIC8B TKTL1 PINLYP IGSF22 MSMP KCNJ10 CXCL6 SLC30A4 ZNF878 CPLANE1 FBXO2 ZNF841 TMEM53 WDR89 BCKDHB SYVN1 FARS2 RAD51 TIMMDC1
SMN1 SF3B6 TRO AMMECR1L TULP4 GCSH LTB CADM2 PABPN1 QPRT AXDND1 PTGES3L ACTN1 ROS1 CRKL KRT36 PDPK1 SVBP PIK3AP1 TXNRD2 NOA1 SUPT5H MFSD11 MAP3K7CL RAPSN
ROR2 CCN1 ST8SIA3 FOCAD ADGRF2P PDCD11 PMM1 APOO IER5 PTPRS DCTD ZNF766 HIGD2B LCOR PAMR1 PSEN1 PPA1 PSMB7 MCOLN1 SRRT DLG3 JPT1 DPP8 EED ABCC11
CYRIA CRIP3 DRD2 VPS45 IGSF11 CXADR CYSTM1 CDHR3 TMEM163 AHCYL2 TBC1D22A NUGGC MARVELD2 ELF3 PIGT KRT75 TGIF2-RAB5IF USP45 MYO9B SCAP ZSCAN9 MFSD1 HK3 TRAPPC8 MORN1
GRIPAP1 NFKBIA C4orf46 ATP6V0A2 TRAJ35 HOXC6 DOCK2 PTPRK SLC25A36 MPZL2 AFG3L2 DEPDC4 PTPN14 SIRT6 AGMAT TGFB2 DMGDH NPLOC4 RAB18 CDC42 EI24 PRKAB2 INSL6 TRAV18 DNM2
SSR1 NTRK2 FFAR2 QTRT1 PSMB10 ESF1 GNB1L ZBTB47 MEF2B TCF7L2 CHST2 FHL2 IL1R2 UBE2QL1 IQUB RNMT FLYWCH1 TUBA4A ZFPL1 POU3F1 PIAS1 TMEM265 THSD4 LNPK CSTPP1
P4HA1 DCLRE1B ZC3H14 TNR TSC22D3 TMEM192 ZNF689 TP53BP2 GALNTL5 DGKI HAPLN1 MAP3K5 C8orf34 STRA6 CEPT1 PIGG ARHGAP4 LY6D STEAP1 JPH3 LGALS2 CHAF1B PCDH9 TLE4 ZNF189
DCAF16 H3C15 JUN KIF1A CHRM4 MRE11 ZNF16 KDELR1 LIN28B MAP3K21 DNMT1 TYW2 TMC4 SIM1 ZFYVE19 AGO4 C8orf88 CDC6 LYAR DDX1 GRID2IP ZNF365 IGLV4-69 PRAC1 ICOS
CHGB ICE1 STRADB ATG7 IFT70B NUDT19 SPCS2 OR2AG2 HRH2 APTX KLHDC8A OLFML3 RPL3 AKIRIN2 PVALB DPF3 DLG1 TPH2 EIF3L RLIM RAD54B SMC5 PLIN2 GXYLT1 METTL4
UBN1 HSD11B1 DPP9 TXNRD1 MTMR1 GPC4 CD3E TPP2 COL4A6 PRXL2B DAW1 CCR7 ABTB2 ORAI1 TFG NUDT13 TGIF1 NPRL2 FAM174A GABRB3 CIMIP5 PKMYT1 SLC12A9 KMT2B DGCR6L
BTBD6 PRR15 KCNN1 TLK1 ZNF257 TRAJ53 KLHL38 EPB41L1 CBY2 BORCS7-ASMT KRT10-AS1 EEF1A1 RAX CCDC33 TECR ANKRD60 RILPL1 PTCD2 SFMBT2 PCDHB6 ANKRD36B IFI44 GLI3 COG1 KMO
PMF1 RUNX1T1 COX18 CLEC12A CCDC142 CCDC170 SHOX PFDN6 PRCC SH3BP5L PFKFB4 WDR87 DYTN MYSM1 ZNF341 MRPL21 BRWD3 PRSS27 CRTAM UBE2A ERP44 SCARB2 AGBL1 DYNLT3 IGHV4-28
RHCE TMED2 ADAP2 FSTL5 PRND B3GAT2 ZNF513 ARID3A SLC67A1-AS ZMIZ2 LEPROTL1 COPS3 SLC12A3 DMKN MAPK11 PANK4 TMEM238 G2E3 ZNF106 SLC24A4 NAA20 LRRK2 CIDEA TM6SF2 ZKSCAN5
TP53BP1 RRP8 SPAG17 KLHL4 SPATA17 TAGAP ALG9 EIF2S2 UHRF2 TEDC2 OR9G1 SHD ATP6V1C1 SCIMP ASZ1 TRPC7 NFATC2IP CCDC15 NPTN S100A10 SACK1F ANGPTL2 NOL4L TGM6 AKAP19
PPM1J LRRCC1 ZDHHC11 PTPRCAP TMEM100 LIPC PHLPP1 RIPPLY3 AGFG2 H1-8 C6orf52 VPS26C RFXAP NTM EFCAB6 CCR10 KIF17 ZNF17 SLC22A31 SP140L FHDC1 TFAP2A ISG15 NCAN H2AC6
IGLJ3 FBN1 ANPEP GDAP2 MTCL2 RNF19B CHMP3 RBM6 NLGN2 PPIA NECAB1 STAC3 CPNE9 STOM MILR1 PNKP SNX3 PEX5 KRR1 MAP3K9 THAP2 GOLPH3 POLD3 CCDC91 GFUS
CSDE1 ARB2A ZNF695 PRDM1 TMOD3 NFE2L1 SYCP2L ALKAL2 DNAAF10 RASA4B C3 SAP30BP TMEM191C KGD4 XAF1 GRIN2B LRP5L TRGV3 CACNB1 PON2 SAMD13 NAA80 MUC1 CCDC88C DEF8
UBE2H CDCP2 FYRD1 HESX1 IRAK4 EIF3I C2orf42 BRK1 FGF21 CNGA4 SHPRH HRG CLEC20A SNX22 BMP8A ZSWIM6 LACTB URI1 CES4A MMGT1 ZNF235 MTHFR NPHS1 CRYBG3 JCAD
AP4M1 NEU1 HNRNPUL2 BOC PPP1R14A SEPTIN6 UCHL5 VRTN EIF4G3 ANKRD13C-DT TRBJ2-5 CAB39L GNAT1 FOXO1 PHF6 APLF ASCC3 THEMIS HLA-DMA IGLV3-19 VAMP7 SLC31A2 SSBP4 RINL KCTD7
ZNHIT6 PARD3B FBXL4 TMEM187 MPC1 MEF2C PPP1R42 ZNF629 ICAM4 DGLUCY PALB2 SCHIP1 NUBPL DYSF DRAM2 TAF6 ZNF747 DNAJC5G GBP5 F2R ETFDH CHD1L UBA7 FOXD3 CEACAM19
H1-3 ROBO1 VDAC1 MSRA CCT6A RGS7 EFNB2 AURKB SLC25A39 AARS1 SEPTIN10 SIRPB1 NAAA RAET1E INSRR TMEM240 CNOT9 RPRML MINDY1 FRRS1 GALC DNAJA2 SPIN3 KIDINS220 DPYSL4
OSTC NUP85 PHYKPL TFAP4 NCBP2L SP7 PDE4D GIT1 RAD23B ZNF280B SNRPE WDR83OS GJD2 GALNT16 TSPAN2 SMAD7 RTF1 COG4 GSTCD MED15 SEC11C SLC45A4 GABRA1 HHLA2 RFX2
TMEM171 DHFR CRYGD OTUD4 LRPPRC GIMAP8 DYRK3 FGF13 EIF4G2 NFIL3 PCBP1 SNX29 FRMPD4 H2BC13 ILF3 INTS15 MLYCD IFT74 BAP1 TNFRSF21 C12orf60 KCNC3 EXT1 SPMIP6 LIAT1
UBL7 MPP1 CD38 TMEM161A KIF2C SLC13A5 NFAT5 CD53 IGF2BP1 SLC16A12 IFT57 CTNNBL1 THBS2 RAB35 CD1E ZNF8 OLFM3 ARID3C MLLT6 LCLAT1 ASPHD1 FNDC10 ROBO2 ZNF221 MRPS14
HOXB1 MACO1 PET100 CD109 NSMCE3 HES3 DNASE1L2 PRKAG1 FNTA IL18 ACTR3B DENND2C NCLN FADS3 LHB SLX4IP COPB1 USP43 GRK6 PROM2 TENM4 GPR65 APOL4 S100A3 ARHGEF11
CYSLTR2 MDFIC HSD17B8 LENG1 LITAFD ANG PLCG1 MGAT4A GLP1R SLC60A2 SLC25A21 FAM135B NKTR KLLN PARP8 PIGN MRPL12 LPGAT1 ADIPOR1 ADAD1 CCN2 GALNT10 SH3RF1 PLAAT2 DLX3
TAS1R3 LOXL2 MAP2K4 HNRNPR CACNA1I MSS51 ZNF462 SLC2A1 SIK3 RAB12 IRF6 GOLGA3 PSMF1 STEEP1 EIF3F SCG3 TTC4 MCMDC2 PCDHGA7 CACNG1 KMT2D SLC23A1 TNFSF13B MS4A15 ETF1
PAX9 NPAS2 MYL9 ZNF432 EEF1AKMT2 FLCN NAXD TCAIM HOXC8 IL17RE GDF5-AS1 EPAS1 UBAC2 EXD1 FOXB1 LSM5 HAUS4 METTL18 GJD3 ATP7B IGLV8-61 EVA1A HTR3A CCL4 DOC2A
KLHL10 HOGA1 TRBV10-3 CDH1 TRANK1 PLXNA1 FBXO8 EPN2 CRK GAS1 HOXB4 RCOR2 RPS5 TMEM273 ECSIT GCK MICOS10 CCNE1 SYNPO RARS1 IFNGR2 RBM23 SIRT5 TSHZ2 TNFRSF9
SYCE1L MAP4K1 FBXO36 CYBA ATP6V0A1 MDM4 INSIG1 STIP1 CHN2 RAD23A TRIM69 BSCL2 UBR3 SPSB1 TRPM5 PLD3 ZNF560 ALX1 APPL2 LIMK2 ANKHD1-EIF4EBP3 PRR3 SEC16A ACTL8 PPP1R8
SURF1 PTMS SRRM2 APOD TRIM3 EMILIN2 SMG9 CHST5 ASXL1 MYNN STXBP6 TUBA1A MAT2B RPS19BP1 AQR UBE2L5 SCGN LOX ARID4B VWCE UMODL1 PYM1 APOBEC3H PRR11 RPL3L
SLC22A12 ANTXRL PRKAR1B SDAD1 ATP8B4 OTUD5 KAT14 DLX6 C1QTNF12 SLF2 FHOD1 HDIP1 COMMD9 HSPA2 DCAF1 HNRNPH2 RNF138 UBE2Q1 NAGPA VNN1 FBXW5 UBE2J1 NFKB1 FILIP1 SYNJ1
APOL1 CEP85L SLC60A1 TMEM217 CRTC3 PLCB1 MIA3 GPER1 PNRC2 TRAPPC12 PRSS50 SHC4 ARHGAP25 CELF1 CXCR6 ZNF449 P4HB PSMG4 IPO13 USP5 SNX19 PNMT NEDD9 TXK MLXIPL
MAN1C1 HEXD GART RLIG1 DHCR24 GALNT13 FASTKD1 MED31 ASB14 PCIF1 CDC34 PREP GUSB CTBS MTCL1 PPP1R27 PTGR1 ESRRG CDC42BPG PSTPIP2 CYTIP CPPED1 DIS3L NGF SERPINH1
NLRP12 SLC34A2 XPA SSPN ACSL4 KCNAB2 ZNF277 CCDC171 GNPAT PHAF1 NFYA RARRES2 ZFYVE28 C19orf67 PAX3 NUDT18 KLHDC9 XRCC4 ZNF510 BET1 RIIAD1 EDNRA C5orf34 TAF15 CCDC50
RIMS3 STOML1 GLRX IGSF3 CCDC68 CAV2 FABP3 MEX3B PATJ ESYT2 ECH1 PSAT1 FRAT1 PTPRH RAB4B CLDN4 CDC20B MSX1 ARF5 GABRR1 LIF TNNT1 C3orf52 TTLL8 TRBJ1-5
TMSB10 STRN3 SCMH1 RNF8 WDR11 TMX3 VBP1 NELL1 STRN CCDC7 LPAR5 NIT1 DENND3 HACD2 VCF1 PDHX LIPT1 PYGO1 DCTN3 H2BC14 SCYL1 PDIA5 CLOCK ZNF624 SIX1
ZNF423 NHLRC2 GEM INS-IGF2 CTXND2 RXFP4 ZFHX4 SRSF4 CD96 COXFA4 KCNC4 KLHL36 HINFP TBK1 OR52W1 JAZF1 PPP3R1 ACSF2 CNGA1 EHD3 ASB1 CEP350 F8 EFNA1 GATA4
ERBB2 UPRT GDF9 SCN3B RNF169 PIP4P1 GSN MYO3A PPARGC1B DOHH SYCE2 PROCA1 DROSHA SEPTIN2 RINT1 CFAP46 DRGX SCUBE1 DERL2 MRPS18B SCAMP3 CNNM3 GGNBP2 RPS13 FOXA3
SMPDL3A EIF3B DHDH RFX7 TMEM225B BTD ERAS RPL30 IL10RA DNAJC25-GNG10 RGS16 STX2 CACYBP SPHKAP POLL UIMC1 KLK7 MMRN1 LAPTM4B EXOC4 SLC25A30 ADORA2B RBM22 FOXH1 GPX3
KLF17 LIX1L SLC71A2 TMED10 PHTF2 FOSL2 RCBTB2 CYB5R5 KATNAL1 SLITRK5 SDHA PIGU SOWAHA P2RY12 PCDH10 TMEM218 TPP1 RMP64 PDLIM5 UHRF1 PRIM2 NKAIN2 ZNG1E SOAT2 SLC35B2
THAP9 SPO11 PFKP POLR3D KRT80 DDX19B ZNF496 ECHS1 BUD31 IP6K3 RRAS2 EXOC3L2 ZNF311 RPS8 POLM TIGIT INIP IRAG2 BYSL DOCK3 KBTBD11 MAST2 NR6A1 WSCD2 PABPC4
TOMM6 KIF2A CTPS1 CAPN7 CD24 ACSS2 FAM53B STIL MRPS7 LNX2 CTSO PAFAH1B3 ZFR FTCD GLA CHIC1 NUP43 SCNM1 LIN7C ENTPD2 RPP30 C11orf21 MMP9 TLR5 HECW2
MTRNR2L1 ZNF785 SPATA32 PCDHB3 GTF3C3 HLA-B USP7 SIPA1L3 N4BP3 ACADL CLDN11 POLE4 WTAP ATOX1 PTRH1 EZR NOPCHAP1 MAGEF1 PPP5C GTF2E2 MTFR2 TSR1 PHLDA2 ANXA7 GPD1L
ASIC1 CHRNE TIFA CPT1B GALNT17 WNT11 IFNAR2 ZHX2 ITGA10 SLC43A1 DNPEP FKBPL NUDT14 UBE4B SGTA FANCC PLAAT3 ARIH2 PHGDH METTL27 CLPP DNAJC30 MMAB SLMAP ZNF485
FAAH TMEM91 ADIRF FLT3 GOLGA2 HPCAL4 CELSR1 TMEM177 CPT2 ACVR2B IGLC1 RABEPK CACNA1C ATP2A1 NOP2 PRP4K CYP26A1 TMEM232 CCDC116 CHRDL2 ZBTB26 CCL15 MARCHF5 TIMM8B PPA2
NR1D2 HLX NCAPG NRG4 FBXL2 REEP2 RBM7 SPNS1 WNK1 UGT2B17 CCR2 SLC25A45 SAMHD1 APOBEC3D CAVIN2 MCRIP1 HNRNPH3 SRRM3 DEAF1 RASA4 PEDS1-UBE2V1 RPL35 GNG7 ZNF852 HUNK
SPATA24 CEP57L1 AHNAK2 ADAMTS6 CD84 CCDC167 CKB MIOS FAM171A2 IL27RA NBPF19 GLYR1 STAG2 PPP6R2 DOK2 WDR38 NCAM1 CTBP2 HS3ST5 SERPINI1 ANKRD18B GALNT11 ARL2BP SEMA6D TBC1D4
TMEM243 HPDL PBLD WDR25 SCML1 NR2F2 OVOL2 OMG GNB1 RMND5B MUCL1 GHR CATSPER2 CCNL1 SLC6A4 RAP1GAP CDH23 SYNGR3 C11orf98 CNN2 MYOC DHRS3 TREX1 MYBL1 SUV39H1
SPRY4 AQP6 NALCN WSB2 HMCES ASIC4 PPM1K RASL12 ARAF ARMH3 ITGB3 PDCD10 SSBP2 ADAM18 MIER3 CDK6 GRSF1 CXXC1 GET4 EWSR1 ZCCHC14 ACOX1 CMTM3 KLF9 GRAP2
NR2C1 CDC37 KCNK2 TMEM234 ERCC6L KPNA2 DIP2A PTPN18 UBA3 JOSD2 WRAP73 SEMA6C SLC50A1 RASL11B TCEAL3 ADGRB1 TMOD4 RTP5 CCDC138 COA5 MARCHF2 SPOP SERINC4 NOL11 ZNF419
DNAAF19 C1D FARP2 TMEM14B TBL3 ITM2C DGAT1 KIF26A PON1 TCP11L2 TUBA1C FTSJ1 MAGEH1 SLIRP-OT1 SLC35B1 TSPO ACP1 WNT7B RAB3B ACSBG1 ENO4 AKT1S1 CRIPT HSPBAP1 CSHL1
ZBP1 TUBB2B ZNF813 METTL21A EVC MMRN2 FRY TAMALIN IST1 MTNR1B MATN1 GPR155 ZNF154 KIRREL2 ZNF215 EPB41L3 PRKACB SLC33A1 MMADHC PDS5B TMEM200B RASSF3 ERBIN DBNDD1 CCNI
TPX2 TWIST1 MIS12 DUSP12 FBRSL1 LYG2 CRBN TBCCD1 PWP1 TBCB CD300A CPT1A ZBBX C1R SMCHD1 TRPC4 NAF1 TTYH2 ERV3-1 RAB33A WHR1 PTPRF GAA ZPLD1 TIMELESS
CD34 C1orf94 ZNF484 PLXNA3 SP3 ZNF426 CFI RPL10 KIF3A EIF4B SNX5 PRKACA FAM174C STARD6 PFN2 SRSF9 CCDC198 FBXO41 FRMD6 CEP192 SORL1 LIG3 UBE2K AIRE TOX
POLR3K HPS6 RBM48 PERP POLR2J SUSD2 SMIM35 TCEA2 HPS4 DDR1 RNF212 ALG12 ACACB GTSF1L GATAD2B ENTPD5 PANK1 CCDC192 CXCL3 TZMP1 DOCK9 UCK2 ZFYVE27 CDS2 SLC16A8
POGLUT3 GVQW3 RUBCNL RANBP6 SIGLEC10 PTPRZ1 TEDC1 CHAF1A RNF40 DNM1L MBD5 PPP2R2D TTC39A CD79A KIFBP RNF114 CREB3L4 GARIN2 PCDHGB7 CTNS PDZD9 GBP4 LRRN2 PHACTR1 TBC1D14
SRSF12 SLC32A1 FGL2 PDLIM7 TPPP2 SERPINB6 COPG1 MCIDAS ABI1 SH3PXD2A STAMBPL1 MYO19 MCF2L2 ATP6V0D1 PIK3IP1 CD14 ZGLP1 UBLCP1 THRA NKAPD1 ODAD3 SNRPF ALKBH2 H2AZ1 SPIRE2
GPRASP3 SLC4A3 LRRC37A3 DCST2 SWSAP1 TSC2 GBP1 PRKAA1 SLC35A5 RPS6KC1 SELENON GATAD1 HDLBP ALDH9A1 GPR153 SH2D4B P2RX4 INHBE NABP2 PDCD4 HERC3 BICC1 NCALD AKAP14 THY1
CXCL10 LIG1 BBIP1 BCHE IMMP2L CCL23 ATMIN ITGB5 NEMF TCN1 FTSJ3 TMEM54 TLR2 MXD1 UNC80 ZNF630 HMX2 LRP1 HAS3 CACNA1D PCNT MKNK2 TSLIG3A RUFY2 GAPT
P2RX5 ALDH4A1 ARMCX3 IQGAP1 ROBO3 RAB6B PEX11B AVIL KCNQ1 CIAO2A TLCD2 RSPH1 RASGRP3 GALNT4 OXTR SKAP1 CFAP251 ZNF285 STX3 NDUFA9 ZSCAN30 SELPLG PPP1R3G MRPL48 IL21R
NTF4 DOCK10 PKDCC SPACA9 FBXO40 MOB1B SSBP1 CUL1 DEMA1 IL23A HEBP1 PHETA2 ANAPC15 ZNF185 U2AF1L4 BLCAP CCDC148 PRRX1 URM1 TBPL2 SLC20A1 PDSS1 KYAT3 MMP24OS CDNF
JMJD8 NDOR1 SSBP3 SAMD3 TMEM147 GRM6 WDR47 MMUT TMEM248 METTL25B PAF1 EXT2 KCNAB3 MKRN3 ZNF845 IL1R1 YKT6 POLR3B MFSD6 RNPEP POGK SHCBP1 SPRYD3 DMD SPINT1
ATP1A3 RGS10 NRN1L C3orf62 ALG2 TMUB2 DUSP22 RREB1 SSH3 KLHL14 RAD51D ZNF658 KCNMB4 DCAF4 TCF4 KIF9 FAM131B TRMT11 GPR39 RPS6KB1 SCRN2 AKAP10 CDA N4BP2L1 KMT2A
FLNC BAG4 PFKFB3 RCHY1 TRIM37 PDE4A CRYZL1 NIP7 ACADM SLC33A2 C9orf43 ZNF24 KCND1 CCDC159 ABL1 ENDOV FOXJ1 MED14 LAGE3 DNAH2 SLC7A9 NOS1AP WASHC3 CDC42EP3 LHX6
SLC36A1 TMEM185B ANKLE1 SLTM NR4A3 NOL8 LRRC8B H2AC25 ZNF138 TBC1D22B RAB38 SEMA3F SMTNL1 C16orf90 SOX18 IL34 GALR1 FEZF1 DPH5 B3GALT4 C1orf185 TPRN ZNF83 TUBE1 PRSS3
JMJD4 RNF167 FAM20A GRK4 TMEM79 MTFR1 MPZL1 MCTS1 TIMP2 FREM2 BSND FSD2 HRK PIGC SMARCC1 RECK TTPA CD47 IRX1 LRRC38 RAB36 MAL2 RNASE3 TPO DLL3
HES4 PEX39 FCSK PPP1R1B FANCG NMNAT1 SSH2 SPDYA FXYD3 MSH3 LGMN PRDX6 WIF1 FZD4 NDNF LRWD1 TEX261 C6orf136 WIPI2 MTRNR2L8 MFN1 TRBJ2-4 PLXNA2 CRHR1 C2CD4A
MYOM1 NEK4 GDA KIF21B DIPK1A GPLD1 SLX9 H2BC11 GPR19 DIPK1C ANKRD30B STX8 AK8 MYCL IHH CLC PTBP1 FAS LSM12 FBN3 IFTAP KAZALD1 NPL YIPF2 BTRC
EPHB4 IGDCC3 PPP2CB TMPRSS3 TREM2 FBXO24 EPS8L1 SPC24 SLC25A53 CTC1 DMRTB1 BRCA2 SAA1 FCHSD1 LRRK1 ZNF583 COMMD1 SHBG LHX2 CASR ROM1 NUP50 GARIN3 ZNF566 SUGP1
MLC1 DDIAS TYSND1 CFAP20 APH1B TLNRD1 CD19 ABL2 DUSP1 PML GPR148 TRPV3 DHX32 GGA2 DMTN SS18 PTP4A2 NCOA7 RALB NUB1 SLC25A2 SPTBN1 IWS1 ABCE1 ZFAND6
CTXN2 DNAL1 PUM2 GABBR1 ANKRD26 TRIM54 ERMAP AGA SNX4 ATXN2L CHN1 PRKCH SCNN1D UBXN2A PCDHGA3 RADIL DR1 ERGIC1 GPR37 TAPBP GPC1 GLO1 ASTN2 LTN1 EIF4EBP2
RPL18 MDGA2 NEDD8 DGKD SRF DHX36 PNCK ATRX NUP37 ZC4H2 MAGED2 TFRC NUP62CL LGALS3BP CBX4 THSD7B NXPH1 ARMC7 SIX3 ANKRD53 ATXN7L1 XBP1 PPWD1 S100P NAA25
CCDC177 HARS2 PHB1 DIRAS2 TMEM86A TNS1 C11orf65 LRCH4 NIBAN3 EGR3 KCTD21 ZNF395 THUMPD2 TSPAN4 CHIC2 PLEKHG4B ZNF32 MRPL35 MYO1D TOMM20 TPRG1 LPIN1 PRSS55 ZNF79 OSBPL7
TSPOAP1 ADCY6 MSRB3 PNRC1 TBC1D19 LSM6 ANKRD65 FBXO44 CRPPA GNG5 FER PDSS2 MME SV2B PIK3C2B CALCOCO1 ATP6V1H TECPR2 EVA1B SEMA5A CHD4 HS6ST1 NPIPB2 CAMKK1 LRRC56
PLEKHB1 GH1 WASL IL36B NPEPPS HOXA6 P2RY14 TIPE2 MYO1A CNTNAP1 MUC6 TAOK1 RAB20 SIX4 TNFRSF6B SMIM29 PSMG3 ATP6V1C2 NEK2 CNPY3 KRT17 PSMA3 HDDC2 MAZ TRIM39
VPS36 BPTF ACOT4 RBM19 KRTAP10-4 LSAMP PSMA2 GLRX5 RAPGEF6 TMEM39A TNPO3 NLRP4 RNF170 TNFSF13 TLE1 CLPSL2 SRGAP2 TFB1M CDKN1C GLIS1 NT5M GOLGA7B JMY CPVL DDAH1
PPP1R15A OR2L3 TBC1D32 KCNC2 TUBGCP2 BLVRB DNAH6 MEST GORASP2 PTPN12 ADAM12 ANKRD42 ANAPC13 LMBR1 RNF113B MRPL54 SNX27 PALM3 SPON2 MED4 GBX1 MVB12A PISD STK25 ATP1A1
BAX FBRS FBXO43 POTEE SMIM3 CSTF2T PYROXD1 ECRG4 MED22 TCTN3 CNTF SCAND1 ANGPT1 UNC5D MRPL44 AUP1 HSD17B4 SNX32 RSPRY1 NPR3 NOSIP MAOB CHST3 TRIM11 TPSG1
MSI1 SHISA7 TUBB4A PIK3C2A PPP1R36 SYPL1 HAUS2 TENT4A IGFBP4 H2AC14 ABCA1 KLHDC8B CYREN ICAM3 AHCTF1 HDAC3 PFAS CCDC88A DSTN CRAMP1 USP3 ADGRL2 NDUFAB1 PCDH17 TTLL9
AFF3 FAM167A CFAP221 FGD3 ELOB PRTN3 SNURF ZNF202 CRAT PLK3 TOMM20L MGST1 TXNDC15 KCNK6 CYC1 ISYNA1 STK3 TUBD1 DCAF4L1 NDST3 TDRP CLEC11A SPIRE1 PARP1 SERINC3
ZNF436 TRAV29DV5 KRT15 FAM110B POFUT3 SELENOO LCN15 LDLRAD3 CIMAP1D HDAC2 UBA52 COX7B ZNHIT1 PRELID3A KIAA1549 CKM HERPUD1 XRCC1 NR0B1 BHLHE41 MYL5 WDR49 SPARC CYP4F22 TNFRSF12A
SPTSSB ZNF844 RAPH1 DDB1 PAIP1 C2CD4C NEK11 MAGT1 PLTP UPK3A PYCARD GINS4 ATP10A SEPHS2 SGO2 CHUK NARF PRR29 PHF11 PRRT4 DNAH8 SYCP1 HYCC1 GPAT4 RPN2
MPZL3 ZNF35 SRP54 DLX4 PIF1 NCKAP1L CAPN15 MGME1 CEBPZ C8G FNBP1 ENPP4 GALNT9 SLC27A6 MYO5B AXIN2 PPP2R3B TSNAX GMIP FAM32A CALY TNFRSF18 PTPN22 TPPP3 MSR1
PHLPP2 RPL34 HARBI1 MPHOSPH8 MIEF1 BFAR RNF31 NLGN4X PLEKHM1 MYPOP TVP23C EGR4 CYB5D1 CR1 MMP1 GPR137 CCDC125 ADM LRATD1 GRM3 CFAP68 RFX5 LRRD1 FADS6 SRXN1
FANCE SETMAR PSMC6 BGLAP SPATA6L PPP1R3F NPRL3 ZNF805 C2orf69 CNOT8 PCBP2 MRGPRF FUNDC2 THTPA INSYN2A WBP11 ZNF398 RAB11FIP3 ZMAT1 PCBD1 IFI6 LYPD5 SWI5 KRTAP10-6 AFG2A
PTX3 RHBDF1 NNMT CRABP1 FRMD5 PC SRP9 FDX1 RANGAP1 CTSB SST NRDC NEMP1 KPTN SLC2A11 SH3D19 SVIL CBX8 HJURP SLC30A9 RNF168 ZNF573 SPNS3 CLEC17A RASSF7
MIER1 TRAF2 TMEM263 LANCL1 RBM15B PPP1R17 SLC2A5 ABCA10 DNAJB14 CHRNA1 YARS1 RTKN2 ATM TRIM56 SLC9A2 LMCD1 SEPHS1 NHSL1 UBE2V1 ZNF260 RIMKLB CALHM6 TOR1AIP1 SLC2A4 RHOC
TBCA PLPP4 ICE2 GMEB2 CH25H TXLNB ABHD6 XPO7 CCDC134 SUOX CENPW KDM4A ZHX1-C8orf76 PECAM1 ADGRD2 SEZ6 ZNF518A NDUFA10 SEMA3B GNL1 DHCR7 KLK10 NDUFA8 AKIP1 THNSL1
PRPSAP1 SH3TC2 ELF1 NPHP1 C8orf82 TDO2 SLC27A4 DEFB124 PIEZO1 ALDH7A1 EGF CIMAP1C TNNI3 DNAJC9 MATN3 CCDC74A NKAIN3 TMEM132B FBF1 HMGN1 DUT ABLIM1 TNFSF12 THUMPD3 ATF5
INSM1 SOS1 MAP3K10 ENTPD7 HS1BP3 ACER3 BLTP1 FGFBP3 EPHB6 HILPDA PDE4C CYP3A7 PARS2 MON2 TRBV27 SRRD NSL1 GOLT1A TAFA3 UBAP1 POLR2I PABPC1 CLDN15 ASB13 PDE2A
PPP1R1C ZNF317 GRIK4 SMIM7 CEBPD NET1 ZNF679 CD244 RALBP1 F2 IFT56 TEX55 CSH2 FAM20B KATNBL1 NPC1L1 PARN MICU2 MED24 CENPS SF3B5 ABCC1 HIPK2 TNIP3 EEF2K
NOTCH2NLA CAMSAP3 DTNA ZNF557 VPS4B FAXC H2BC4 ARHGEF2 MUC3A TLE7 RNH1 OTUD7B ADAM10 PHOX2B NOL6 NRXN2 ADCYAP1 LAMC1 GAB3 ROBO4 THBD SERTAD3 DTNB CEP89 C1QL4
VSIG1 ICAM5 GHRL CTNNB1 ANKRA2 NPNT NGEF ARL3 CEP41 APC TMEM186 GNAT2 SFSWAP KCTD13 TMEM235 IL4 GOLGA5 CCDC8 TFAP2C DEF6 FYN XIAP LAMP2 CFAP52 GTF3A
TYMS KCNK10 HOXA13 LACC1 FAM120A2P SNCB PSCA ST3GAL4 ZDHHC9 RGS1 C9 PTPN23 GDF15 CLUL1 ATP9B STK11IP CBFA2T3 HECTD3 TET2 RGMB MZT2A SUMO1 LTO1 NRAS RPL21
GMPR TSPAN13 FDPS LAD1 SMPD4 STAMBP SLC26A8 MAPK1IP1L CGREF1 GNAI2 TJP3 STK17A MRM3 PDK2 PIMREG MEGF10 CA12 RIN1 ADH5 GOLIM4 ASDURF NTN3 EXOC6B FRMD4A DDX19A
GMPR2 RPL41 ANKRD7 PTPRA ABHD1 PRR13 UTP14A IRF2BPL ELP6 CCDC186 PCYT2 ASCL5 SPINK9 EFHC2 NCMAP AUNIP AP3B2 TTC22 PLEKHF1 GLI2 ABHD16B DENND2B PSME1 GSTO2 GMPPB
SLC22A14 ZBTB38 SLC22A2 TFPI2 ZNF773 CACUL1 BSN RALY H2BC18 SIRT7 SATB2 ZIC5 LAMP1 CEACAM4 SELL YWHAE GTF2H2C ALDH2 TBXA2R PIGM CYP26B1 MIR1915HG SMARCE1 ANKAR PIGX
TCF7L1 CDC73 NKX2-5 TEX38 PAICS GABARAPL2 DHX37 TMEM210 XKR4 G0S2 ATRAID FKBP1A TMED1 RAPGEF4 CPEB1 PRKAG2 NACC2 C2orf72 AKNAD1 MAP4K4 NSFL1C ARHGEF17 RPL38 SLC25A23 DIAPH3
VOPP1 NSMCE1 SBNO1 GTF2E1 STIMATE HS6ST3 HOMER1 CYB561D1 KLF3 FLNB CHRNA3 MAMDC4 DDX18 IFNL1 MYO5A DCTN5 ZIC1 YBX1 E4F1 RAP1A SLC7A14 TP53RK PUS7L FGF12 CORO2B
CYBRD1 PPM1D AKAP1 WASHC5 MYO15A CRIPTO PAK1IP1 NDUFAF8 COX4I2 PLA2G4A ATIC COG5 CRYZ SLC9C2 NEURL4 DOK6 TBC1D15 EMP1 ZNRD2 STEAP4 MAPRE2 TRIM40 ZNF622 TMEM107 TMEM106B
MTCP1 RPL36A DECR2 GLYCTK TMEM266 TMC5 RNF38 G6PC3 NFATC2 CPLX3 PRXL2C IL18RAP GPR137B ACSS1 TMEM160 MED17 DGKE DIS3 MAP2K7 CALCA FBL USE1 CD40 TMEM179B TAF9B
ZCCHC9 NEUROD4 SPMAP1 RAC1 SUFU EOLA2 P2RY2 TBC1D17 USP38 NUBP1 ARL11 TERF2IP PADI1 SIGMAR1 ANKRD34A LRP11 PRKCE G6PD GNG13 MRS2 ZNF740 TMPRSS2 FKBP11 ANKRD11 METTL1
DMAP1 SLC7A1 NDUFAF2 RANBP2 CDK11B ATE1 PER2 MS4A7 STAM2 LIX1 TBC1D10A HDDC3 CRTAC1 TIMP4 TPGS1 SASH3 GOSR1 RIPK3 FAM178B RCL1 TSPEAR HAS2 KCNQ3 SLC31A1 NAA10
TLN1 TCF15 TTC1 CCNT2 VRK1 SPHK1 MEPCE MAN1A1 SLC2A2 TMEM131 THADA PIGW CPD IRF9 SELENOI BRD10 RFESD DUS3L ODAPH MDH2 POU2AF1 SLC9A7 ALMS1 HPN RFXANK
GINS3 RHOF RALA CYB561D2 PACSIN1 GIMAP1-GIMAP5 MYLK3 TMEM132A SLC67A2 NBN FPR2 COX8A FERMT2 ZNF101 SEL1L3 PALM LEMD1 ERLEC1 ARHGDIG FAM222B HSPA4 TTC24 C10orf143 TMEM11 ATRN
TCEAL4 NUDT6 SUPT7L LDHAL6B ZKSCAN3 SLC17A9 FN1 SNAPC4 DHX34 BCL7A UFM1 UBXN11 ARG2 RNF212B MC5R RNF150 DUSP7 PCDHA8 MIB1 MIIP UBOX5 RPAP3 DDB2 METTL5 C1GALT1C1
PRDM9 BCAM ITGB7 ZNF416 TRBV20-1 ERBB4 SERBP1 COBLL1 ALS2CL SCML4 RSPH4A ANP32E LETM2 PLAUR TOM1L2 PLCD3 UBE2M HAND1 DGKH GATA5 SETX FNBP1L JPH4 FOLR2 SPACA4
POLR2A ARHGEF19 GPS2 CHEK2 CEP57 PARD3 COPRS CSTB NIN MLH1 TOP1 ATG5 BBS2 POLR1D EFCAB5 BCKDK TGFB3 INTS2 SGK1 RNF151 SETDB1 MAP1LC3B2 ARMCX5 LYN ZNF616
IGSF8 PAQR4 ZBTB42 PDE1B C1orf146 RTL8C BMI1 NLK SLC22A3 ELANE SRRM1 FAM91A1 GOLM2 ACAD9 EBF1 CDC50A TRPM7 DUSP8 CD248 ACADSB IQGAP3 PSENEN ADHFE1 GNA15 ZC3H3
SERPINA5 SYT1 LDAH NKAP ZNF736 SLFN11 HIGD2A TEX35 TENT5A ZBTB43 APBB1IP CYYR1 EXOC1 STX7 KRTAP7-1 ACTR3C KLK11 ZNF821 SLC25A40 SLC35B4 TESK2 FGFR4 EPS15 NEURL2 DMAC2
PRDM10 NOX4 GNAQ FCRLB SFPQ SLU7 MYO9A SNX17 EXO1 RFLNA EIF4A1 NAA16 RPS27A TANGO6 SMCO2 KRT6B TEX54 RBM18 CEP126 H1-0 SLC12A7 PYY TCN2 MTO1 CALR
GNB2 CXorf58 CHST9 HDAC9 GYS1 GRIN2C DNAJC3 SUPT3H BEX3 ZNF652 PEX14 DNAH11 SUMO3 DDX25 MRPL38 ARL6 CPXCR1 ARHGAP21 RAB31 GSTK1 ZMPSTE24 SLC25A20 TNFAIP8 UFSP2 SLC10A3
SDC3 SUPT4H1 ZNF227 NAV2 HDAC8 HMGN5 IFFO2 TLE5 USP39 GCSAM ALPK2 ACTR1B TRA2B MRPL47 ARHGEF26 KHDC4 MED16 MMP24 CDK12 ISY1 PUM1 ACLY DACH2 AGO2 BTBD7
CYFIP2 KBTBD12 BRD9 SMIM8 STYXL1 BACE2 TMEM17 F11R BAAT C9orf152 NDC1 SEC61G PLBD2 SMG8 TNKS2 LCN8 MMP16 CPNE4 FAM43B DHX33 PMM2 IGLV3-22 CWC25 CHST13 DBNDD2
RAB3IL1 GPR180 FAAH2 SEMA4A ABHD16A C5orf22 CCDC66 MROH5 BRF2 PPP1R3B NUFIP2 GDPD1 IRF2BP2 TTLL10 IGHG4 SLC38A1 DMTF1 KLC1 EAF1 CRYGN B3GAT3 NHERF1 DESI2 CCN3 ZBED1
LYPLA2 LIPH GNAL KIF1C NIPAL1 TMEM201 PTGER2 CFAP300 MAP2K6 ANO7 SLC44A2 KATNA1 NCOR2 ILDR1 RPL12 RPL13 CCDC178 KANK4 PPIH GPR15LG ELK4 ANKRD24 TOR1A FKBP15 AADAT
LHX5 PSMA7 CCDC157 DHTKD1 CTNNBIP1 METTL26 DAB1 GOT1 PDCL COBL SEMA3E PCDHGA1 S100A16 PIGP DYNC1I2 PET117 BLOC1S5 MS4A6A DHRS7B MCM2 INAFM1 IQCC FTMT KCNQ2 ZNF394
CDIP1 SIGLECL1 TUBA4B EP400P1 FKBP7 MEGF9 ENKUR NANOS1 AK5 CD86 RHOQ DCTN6 ZNF620 ZNF92 NDUFS7 SERAC1 SNIP1 MAIP1 NPPC RAB28 U2AF2 SELENOM CCHCR1 ZNF229 PLCXD2
CFAP99 FAM117A CASP1 HADHB FARP1 FOXN2 RNF6 MAGI1 ADGRG1 AJUBA MOS COQ2 TRIM15 ZNF561 GPR25 FHIP1B DNASE1L1 EMX1 GSX2 EDAR C3orf49 QRFP SCX LPAR3 SMARCB1
LDB3 CCDC85A ST14 VGLL2 IFI44L CGAS HENMT1 REC8 MRPS16 CDK5RAP3 PRRT1 PADI3 IL26 EIF2S3B TFF1 DYNC2H1 PDE3A DIRAS1 ZNF507 PRR19 PCDH7 STMND1 AGPAT1 RNF187 GABRD
ERO1B BNIP2 PWP2 GYG1 DCUN1D4 PRKCI LCP1 BLOC1S1 CDHR1 BRCA1 CISD2 LTBR WBP1L COX7A2L KIZ RBM14 DDX21 MISP3 MTCL3 EFNA4 FHL3 AP3S2 PTH LSG1 MARCKS
TMEFF2 ACSL1 TBCEL TRAJ52 RPS28 DNAJC25 ANKHD1 SLC30A5 PNPLA7 ANKRD35 DST IGFBP7 TCIRG1 IFFO1 CD8B2 TAF7 ZBTB21 NUDT4B WDHD1 SNAPC2 CPNE7 SH3GLB1 CDR2L ZNRF3 SPAG8
GGN NMT2 SOD1 MAP1S BNC2 BDKRB2 CHMP5 HELT WASHC2C ADAM29 OGFRL1 ADAMTS20 FBXW11 PGRMC1 HCRT RNF128 ARHGAP1 WIPF3 CAPRIN1 DHRS1 CCDC93 SP110 UQCC6 XPO6 GGPS1
SP100 PEX3 PPHLN1 SLC6A7 CUL9 ODF2 PYCR1 DHRS4L2 C5AR2 HBP1 RPS25 GTSF1 PTRH2 ATP6V1E2 IRAK1 SSTR2 GAPVD1 PLA2G4F AHNAK ERAP1 TMEM121 OSBPL3 SANBR NT5C2 DIO2
KIF18B NTN4 ARL10 EIF2A CBY1 C20orf96 XRN2 ERVK3-1 EZH1 HES1 FNBP4 ZNRF2 RABAC1 GOLGA1 DPF1 HOMER3 ONECUT1 ZHX3 PREPL GPN1 FGR ZNF480 MPZ MTCH2 RABGAP1
SCYGR10 GPALPP1 IER3 EEF1AKMT1 MGAT5B MT1G LYL1 CLIC6 TAAR2 ZBTB41 ADAMTS5 ARFGEF1 NPHP4 TBP HSPA9 TSR2 TMC8 NTNG1 SLC17A5 MDK SAP25 EIF2D TMEM250 CTDSP2 ZPBP2
ITPK1 MYO18A MARVELD3 RHOA TTLL4 CD33 SGTB CAPN14 DKK3 TRAPPC1 ZC3HAV1 KCTD8 DERPC UQCRB GFRA2 IL2RG MTG1 ZFP57 ATP5F1D GPM6A IDH2 MOCS3 IGKJ4 HEXIM2 ADD3
NHS KCNJ4 FUT8 KIAA1958 SUPT6H ANKRD22 ITPRID2 PRRG4 BIRC2 KCTD11 HDAC1 TTF2 PLCD4 GPR141 KRTAP5-5 PALS2 AREL1 SYNCRIP SUZ12 RBM12B CCDC34 TSFM MTERF2 BCAP29 PBXIP1
TMEM14A ZNF594 TDP1 SLC4A4 CLN5 COX7A1 EFHC1 ACTN2 BRINP3 ZSWIM2 RARS2 PIP4K2B SFTPB FER1L5 TRIM47 CACHD1 GREP1 CERS2 REN NRM SNRPD2 CD99L2 RARB ZNF587B LAMA1
ZFAND2A TIGD4 SELENOH IGLL1 ISCA1 KLHL2 HTR7 CYSLTR1 BCAS4 WFDC10A ARHGAP40 ATP6V0E2 TCF7 FCAMR FEM1C NLE1 SCIN KIF25 OGA PCNX3 CISH GAN RMDN1 NT5C1B GADD45GIP1
COPZ1 OLIG1 CA2 LMBRD1 BCAS2 VPS37D CBX1 ASB7 MACC1 NAPB STKLD1 IL6R APOBEC3F ANKRD50 DLGAP1 PDGFD PAX5 ZNF493 OTUB1 OR10K1 HAGHL FUT4 TAP1 WDFY2 CSNK2B
SPTBN5 VMAC IL6 CHP1 IDE CRNKL1 TFB2M BCL2 HPRT1 FBXO38 CYTH3 GIPR SPAG16 SFT2D2 PALS1 ZNF420 COPS7A TIPRL FXYD7 TOMM5 CLCNKB MTX3 SDHB THBS3 NAA50
LSM3 GINS1 TFDP1 PRR5L ZNF414 RPL27 ZNF791 DHRS2 CNOT2 GBP3 CA13 TENT4B COL18A1 COQ7 CD302 DIABLO CCNE2 ZNF529 NOL4 NEFM RNF139 ARHGEF40 H2AC21 HSCB BCL10
GARNL3 GIN1 PREB WASF2 TLX2 GARIN4 TRPM3 KIF5C BTN3A2 RNASEK-C17orf49 KLHL35 SDHAF1 MMS19 TREML2 ATP5MJ FAM25G FLVCR1 MRAP TJAP1 SDE2 ARL15 OVOL1 RAI2 GFPT1 IRX6
ITPA SBSPON KPNA3 MYL12B CSE1L MAPK10 TLCD4 FIRRM B4GALT5 LYRM4 UBR2 MBTD1 MSLN ITGA3 TASOR2 MR1 TBX6 C17orf75 MN1 SMNDC1 DNTTIP1 EMC3 RBM5 C20orf141 CRLS1
HMG20A COXFA4L3 RANBP3 FEV ZMIZ1 RP2 SDHAF3 HOXC13 PTPMT1 RND1 TMEM140 SHCBP1L AAMP NT5C1A PRIM1 PRSS45P BAZ1A ADGRV1 CLMP CLDN1 VPS52 SFXN2 CCR4 MOB3A TRIP11
ZNF511-PRAP1 DMRT1 FLT1 GALP PPIP5K2 PCDHGA6 PRKAB1 GPNMB LMAN1L GLS2 UBASH3B SENP3 DDX6 AKAP11 CBR3 HNRNPAB OSBPL1A SLIT2 TTC6 MCM3AP CCNI2 LYSMD2 MARCOL NAIP CCDC181
TPTE EPN1 COX5A GHRHR TFEB CBARP PMFBP1 FERRY3 LIMS1 ITGA5 CAMKV ZNF177 ZNF570 ZNF182 DSP AK2 RABGEF1 TPGS2 MLPH NDUFS3 CDKN2B RNF214 FUT9 NPY1R PRICKLE1
CTH IZUMO1 NETO1 ATAD2 SLCO1C1 CISD3 TICRR RUMY1 HOPX PIK3C3 DYRK2 CADPS2 FAM9B RETSAT BNIP3L AARSD1 LPP PCMTD2 TRBV5-1 SKIC8 MAPK13 TMEM63A SERPINA10 NPAS1 VPS35
PLA2G12A STPG2 DUSP13B OXR1 TRERF1 ENSA ITIH3 BTG4 TRPC4AP BTF3 ZNF749 ISL1 DEPDC1B UBR4 DCP1B LRP5 GFM1 EPC2 TMEM169 CLIP4 C18orf54 RAB8B TRGV1 AGFG1 DLEU1
NEUROG2 ZFP37 KLK4 KIF23 MICAL2 TMEM256-PLSCR3 ZC3H12A DEPDC7 CENPF ZNF490 ARL4D ZFAND3 GRHL3 EIF4E2 CSRP1 BST2 MXI1 GPR85 CLIC2 BAIAP2 PTPDC1 BMP4 FILIP1L TNK2 PTGDS
PDZD2 GPR62 PDZRN4 ARHGDIA PECR NSD2 HIVEP3 UCKL1 SEPTIN9 VAMP5 DNAJB1 C12orf43 TRBV5-6 SCO1 PBX2 PASK PSMG2 PIGS PPM1E LMTK3 DNAI2 RTL8B DNAJA4 PREX2 ST3GAL5
TWF1 RPS10 NOG FCRL2 PPP1R12C VEPH1 RFT1 FAF1 MUSTN1 PDE6G AP1G1 LCTL CDT1 GFAP ZNF653 HOXB5 SRSF11 MLLT3 RBM45 FAN1 SLC17A6 SMIM10L1 PTPN6 SMURF2 KLF16
EXOC2 NAT16 SCNN1A ZNF322 ADAP1 REXO1 ZNF517 ZMYND10 PHYHIP PGLYRP3 SYT7 SCO2 MNS1 SEC11A TBX1 TMEM223 IDH3G HNRNPUL1 CRLF1 SLC22A1 WAC ZNF613 IGLV10-54 BPHL CDC25B
VASH2 IKBKB GALNT14 ZNF225 CAT CTNND2 TCEA1 BSPRY NPTXR NPPB FABP5 EPS8L3 IER5L SKOR1 ZNF688 TSC22D1 ANK1 GET3 ZNF205 AMDHD1 ZNF383 C17orf107 PAXIP1 TRIM8 ATG2B
ENTREP1 BMF PHC1 RBFOX1 MS4A1 ZFP36L1 RAB3A LMO1 ATP6AP2 MLH3 ZCCHC18 HDAC4 THAP3 COMMD7 TEX15 FOXO3 COQ8B HLA-DPB1 NR4A1 CFTR DDR2 CTNNA2 FBXO15 AMOT ATG13
KIFC3 TNIK EXD2 ZNF678 FAM241A ARPC5 IVNS1ABP MGST3 WASF1 QDPR DAGLA ATF7 POR TRIM6-TRIM34 ZNF705A
